chromosome 15q13.3 microdeletion syndrome
Drosophila melanogaster, Alliance of Genome Resources disease annotations

A chromosomal deletion syndrome that is characterized by intellectual dsability, developmental delay, autism spectrum disorder and seizure, has material basis in autosomal dominant inheritance of partial deletion of the long arm of chromosome 15.

Identifier: DOID:0060394
Synonyms: 15q13.3 microdeletion; 15q13.3 microdeletion syndrome; chromosome 15q13.3 deletion syndrome
Parent terms: is a chromosomal deletion syndrome; is a intellectual disability; is a visual epilepsy

Associated genes (1):
- Trpm (Transient receptor potential cation channel, subfamily M): implicated, CEA (P{GD4541}unspecified) PMID:32579612
